dopachrome isomerase activity
Canis lupus familiaris, Gene Ontology annotations

Catalysis of the reaction: L-dopachrome = 5,6-dihydroxyindole-2-carboxylate.

Identifier: GO:0004167
Synonyms: dopachrome delta-isomerase activity
Parent terms: is a intramolecular oxidoreductase activity, transposing C=C bonds
Aspect: molecular function
Evidence codes: IBA biological aspect of ancestor; IEA electronic annotation

Genes annotated directly (2):
- DCT (dopachrome tautomerase): enables, IEA; IBA
- MIF (macrophage migration inhibitory factor): enables, IEA
